Organism: Homo sapiens
Source: MSigDB 2026.2.Hs, GO biological process

Members (8):
PPARA, GRM2, CHRNB2, CHRNB1, CHRNA6, CHRNA5, CHRNA4, CHRNA3

Gene set: GOBP_BEHAVIORAL_RESPONSE_TO_NICOTINE
behavioral response to nicotine
Exact source: GO:0035095
